# phosphatidylinositol phosphorylation (GO:0046854)

Organism: Caenorhabditis elegans
Source: WormEnrichr library GO Biological Process 2018
Set type: genes annotated to a Gene Ontology biological process

Genes (10):
vps-34, ttc-7, ZC8.6, pifk-1A, age-1, pifk-1B, aap-1, piki-1, ppk-3, C56A3.8
